# serine binding

Organism: Candida tropicalis MYA-3404
Source: Gene Ontology annotations
Aspect: molecular function
Evidence codes: IEA electronic annotation

Binding to 2-amino-3-hydroxypropanoic acid.

Genes annotated directly (1):
- CHO1 (CDP-diacylglycerol-serine O-phosphatidyltransferase): enables, IEA

Identifier: GO:0070905
Synonyms: Ser binding
Parent terms: is a amino acid binding; is a carboxylic acid binding; is a cation binding
